locomotory exploration behavior
Drosophila melanogaster, Gene Ontology annotations

The specific movement from place to place of an organism in response to a novel environment.

Identifier: GO:0035641
Parent terms: is a locomotory behavior; is a exploration behavior
Aspect: biological process
Evidence codes: IMP mutant phenotype

Genes annotated directly (1):
- krz (kurtz): involved in, IMP PMID:17151232
